Organism: Aspergillus nidulans FGSC A4
Source: Gene Ontology annotations
Aspect: biological process
Evidence codes: IBA biological aspect of ancestor

Genes annotated directly: involved in, IBA (4):
ANIA_05720, ANIA_10166, ANIA_07766, ANIA_04941

GO term: basic amino acid transmembrane export from vacuole
The directed movement of basic amino acids out of the vacuole, across the vacuolar membrane.
Identifier: GO:0034488
Parent terms: is a amino acid transmembrane export from vacuole; is a vacuolar amino acid transmembrane transport; is a basic amino acid transmembrane transport
